microRNA set: glycerol-3-phosphate biosynthetic process (GO:0046167)
Species: Mus musculus
Database: miEAA, GO Annotations indirect mature

microRNAs (6):
mmu-miR-128-3p mmu-miR-298-5p mmu-miR-501-5p mmu-miR-665-3p mmu-miR-709 mmu-miR-804
